motor neuron axon guidance (GO:0008045)
Drosophila melanogaster, FlyEnrichr library GO Biological Process 2018

Set type: genes annotated to a Gene Ontology biological process

Genes (74):
- Abl (Abl tyrosine kinase)
- beat-Ia (beaten path Ia)
- beat-Ib (beaten path Ib)
- beat-Ic (beaten path Ic)
- beat-IIa (beaten path IIa)
- beat-IIb (beaten path IIb)
- beat-IIIc (beaten path IIIc)
- beat-IV (beaten path IV)
- beat-Va (beaten path Va)
- beat-Vb (beaten path Vb)
- beat-Vc (beaten path Vc)
- beat-VI (beaten path VI)
- caps (capricious)
- Cdc42 (Cell division cycle 42)
- Cdk5 (Cyclin-dependent kinase 5)
- Cdk5alpha (Cdk5 activator-like protein)
- CG6867 (uncharacterized protein)
- cher (cheerio)
- conv (convoluted)
- Dab (Disabled)
- dally (division abnormally delayed)
- Drl-2 (Derailed 2)
- dsh (dishevelled)
- EndoGI (Endonuclease G inhibitor)
- eve (even skipped)
- Fas2 (Fasciclin 2)
- fend (forked end)
- for (foraging)
- fra (frazzled)
- fz2 (frizzled 2)
- Glt (Glutactin)
- grn (grain)
- Gyc76C (Guanylyl cyclase at 76C)
- haf (hattifattener)
- kermit (kermit)
- ko (knockout)
- Lar (Leukocyte-antigen-related-like)
- Lim3 (Lim3)
- Lsp2 (Larval serum protein 2)
- Mmp2 (Matrix metalloproteinase 2)
- Mp (Multiplexin)
- N (Notch)
- NetA (Netrin-A)
- NetB (Netrin-B)
- Nrg (Neuroglian)
- NT1 (Neurotrophin 1)
- Oli (Olig family)
- PlexA (Plexin A)
- PlexB (Plexin B)
- Ptp10D (Protein tyrosine phosphatase 10D)
- Ptp4E (Protein tyrosine phosphatase 4E)
- Ptp52F (Protein tyrosine phosphatase 52F)
- Ptp69D (Protein tyrosine phosphatase 69D)
- Ptp99A (Protein tyrosine phosphatase 99A)
- Rac1 (Rac1)
- Rho1 (Rho1)
- robo1 (roundabout 1)
- sad (shadow)
- Sdc (Syndecan)
- Sema1a (Semaphorin 1a)
- side (sidestep)
- spz (spatzle)
- spz5 (spatzle 5)
- Sulf1 (Sulfated)
- Ten-a (Tenascin accessory)
- Ten-m (Tenascin major)
- tok (tolkin)
- trn (tartan)
- trol (terribly reduced optic lobes)
- tup (tailup)
- unc-5 (unc-5)
- vvl (ventral veins lacking)
- Wnt4 (Wnt oncogene analog 4)
- zfh1 (Zn finger homeodomain 1)
